# opercular cavity

Organism: Danio rerio
Source: Alliance of Genome Resources curated wild-type expression
Aspect: zebrafish anatomy

Anatomical space which is located beneath the operculum and external to the gills.

Genes expressed here (1):
- manf (mesencephalic astrocyte-derived neurotrophic factor): (Larval:Protruding-mouth, RNA in situ) PMID:22898306

Identifier: ZFA:0001654
Parent terms: is a anatomical space; part of head
